Gene list: 61 Novel Snps
Species: Homo sapiens
Database: Enrichr library Enrichr Users Contributed Lists 2020
Set type: gene lists contributed by users
Resource: https://maayanlab.cloud/Enrichr

Genes (302):
FRMD4B, NOD1, ACTL6A, IQSEC3, ANKS3, PEX1, EEFSEC, DAAM2, CUL9, SLC46A2, TAGAP, OSBPL8, DNAJA1, DNAJC16, TUBG2, PLEKHA7, IPO9, DUSP16, ITGB3, PROB1, ICE1, STC1, SCRIB, DHX34, ELMOD2,
POU6F2, SSH2, PLEKHH3, ERCC2, ARHGEF25, TMEM151A, CNRIP1, FMO3, CHST12, HELZ2, CCDC186, DNAH3, ABCC2, KCNH1, MYO1C, TESK1, DDX49, TGM6, AVPR1B, DDX24, ARRDC3, PRKAA1, LYPD2, STK3, CERK,
CAMSAP1, PPL, CCNB2, AMDHD1, NLRC5, CNNM2, ANGEL1, MS4A1, VPS9D1, FZD8, TTC32, APOF, LETM1, TP53BP1, TIGD5, BUB1B-PAK6, RHOJ, TTN, EP400, FLI1, DZIP1L, EPN3, SCN8A, KCNV1, SYCE1,
GNAS, INF2, ZNF777, MYH9, OPRD1, CSNK1D, CENPE, ZFAT, MYT1, MLLT1, FRMPD2, FLII, GJB2, PTPN23, SLC12A7, NUP188, FNDC8, KRT15, DHTKD1, CAMK4, ASB17, GMDS, POLR3F, SLC28A1, HACL1,
SPEN, EID3, SIPA1L1, MYRF, ARHGEF28, DNAH14, FLNB, TFE3, SCAF4, MYH13, B3GNT9, ZNF235, RFX1, ZBTB7A, STAB2, CACNA1A, PRKD2, FAM13B, MKKS, EML3, RIMS3, DCLRE1B, GRAMD1A, ERF, FRY,
SPATA17, MUC5B, ZBTB38, CHRNB2, ARPC1B, OR4M2B, RBM15, SERPING1, MTIF2, SLC16A3, DNM2, SOBP, CACNA1C, COL4A5, NUP214, NRIP1, SAMHD1, AKAP1, ARHGEF10L, P2RX4, USP19, OR4M1, SLC1A1, ITIH2, ANGPTL1,
RRBP1, STXBP2, NSFL1C, KIAA0753, TKTL2, CDC37, VGF, CRYGC, BRI3BP, HLTF, SMOC1, BLM, DYNC2H1, CBLC, FBXO22, NEK7, SACK1H, STKLD1, CYP2J2, KPNB1, NOTCH1, COL4A1, OTUD7A, SIPA1, PYGM,
SLC9A1, MBLAC2, LRRN4, OR51B6, SLC25A23, FRMPD2B, PCDH15, TAS2R10, RLF, NSD1, C2CD3, PSMB10, PALMD, RASSF1, LGR5, ERBB3, PAK6, ITGAM, MLKL, GRID2, SAMD10, BCL2L13, CAPN3, GCK, EIF4A1,
COPS2, SMARCB1, OR10AD1, GABRB2, ZNF516, EML2, BANP, PER1, BNC1, PTK2B, CCDC30, MSH4, TGFB3, PES1, NFATC2IP, OR4M2, COL12A1, PARP6, MYO5A, PGM1, IQSEC1, PITRM1, OR52B2, ANKRD11, ACSM3,
PABPC1, RNF133, RFX7, MCTP1, VMA12, MYH7B, SNRNP70, ZNF574, ITGA2B, SFSWAP, EHBP1L1, METTL3, GRID2IP, TKT, IQGAP1, QPCTL, LRRC41, ZNF629, AMIGO3, DYNC1H1, ACADS, CLASP2, HAND2, TACR3, ARL10,
LOXHD1, B3GNT3, ZNF467, FES, PABPC3, SMCO4, SIN3A, NUB1, BECN1, PCK1, BICD2, CTTN, KCNK5, MOB2, KRT36, MYADML2, ZNF18, L2HGDH, ARHGEF10, ABCC4, ZNF532, NOP56, CEACAM21, WNT4, PYCARD,
KDM5A, KCNA5, OTOP2, COL4A4, TRRAP, SALL3, CHRNB3, PTPN3, VWCE, PRELP, CHD4, NRCAM, MAP10, PCDH8, LMTK2, FASN, ATP1A4, RBBP6, TULP4, ECT2L, KCNJ3, GOT1, ZNF365, EXT1, SPTAN1,
ROR1, NSRP1
